Gene list: PMC7061208-BMB-53-082 Supple2.xls-down T24 Vs SV HUC 1-Unnamed 14
Species: Homo sapiens
Database: Enrichr library Rummagene signatures
Study: PMC7061208
Set type: gene sets mined from supplementary tables of open-access papers
Resource: https://rummagene.com/

Labelled down (578):
ABL1, ACTB, ACTN4, ACTR2, ADAM19, ADGRA3, AFAP1, AFTPH, AGGF1, AGPAT5, AMOTL1, ANKHD1, ANKHD1-EIF4EBP3, ANKIB1, ANKRD11, ANKRD12, ANKRD13C, ANKRD27, ANKS6, ANXA7, AP1S1, AP2M1, ARHGAP10, ARHGAP12, ARHGAP29,
ARHGAP32, ARHGAP8, ARHGEF10, ARHGEF7, ARIH1, ARMH3, ASB7, ASH1L, ASH2L, ASPH, ATAD2, ATG5, ATM, ATP5MC1, ATP6V0A1, ATP8B4, ATP9B, ATXN1, ATXN10, AXIN1, BABAM1, BANP, BARD1, BAZ1A, BAZ1B,
BBX, BLNK, BMPR2, BRAP, BRIP1, BRWD3, C2CD3, C2CD5, CACUL1, CAMTA1, CAPZA1, CASP8AP2, CCAR1, CCDC169, CCDC7, CCNY, CD109, CD44, CDC73, CDK14, CDK17, CDK7, CDK8, CDKAL1, CDYL,
CEP192, CFAP44, CHPT1, CHST15, CIZ1, CLASP1, CLEC16A, CLMP, CLSTN3, COL5A1, COP1, CPLANE1, CPSF6, CRAMP1, CRCP, CRIM1, CRKL, CSNK1G1, CSPP1, CTBP2, CTDP1, CTNNB1, CWF19L2, CYRIB, DCAF6,
DCAF8, DCBLD2, DDIT4, DENND1A, DEPDC5, DHTKD1, DIAPH3, DNAI4, DNAJB1, DNAJC6, DNMBP, DOCK1, DOCK5, DOP1B, DPYSL2, DROSHA, DTNB, DTNBP1, DYM, DYRK1A, ECHDC3, EFCAB11, EIF3H, EIF5B, EML5,
ENC1, ENO1, ERCC6, ERGIC1, ERICH1, ESRP1, ETS1, EWSR1, EXOC2, EXOC4, EXOC6B, EZH2, FAM114A2, FAM120A, FAM13B, FAM185A, FANCL, FARS2, FAU, FBL, FBXL13, FBXO24, FCHSD2, FERMT2, FGFR2,
FIP1L1, FKBP1A, FKBP1C, FLNB, FN1, FNDC3B, FNTA, FOXJ3, FOXP1, FTL, FUT8, FXR1, G2E3, G3BP1, GALNT2, GAPDH, GAPVD1, GARNL3, GFPT1, GINS2, GIPC1, GLE1, GLRX3, GMDS, GNAQ,
GPHRA, GPHRB, GPR107, GRHL2, GRN, GSK3B, GSTP1, GTF2F2, GTF2I, H1-3, HAT1, HDAC9, HEATR5B, HECW2, HERC4, HIPK2, HIPK3, HNRNPC, HNRNPCL1, HNRNPCL2, HNRNPCL4, HP1BP3, HSPA9, HSPB1, HUWE1,
IARS1, IBTK, ICE2, ILKAP, IPO11, ITGB6, JARID2, JPH1, KANSL1, KAZN, KCNMA1, KCNQ5, KDM1A, KDM4B, KDM6A, KHDRBS1, KIAA1958, KIF16B, KIRREL3, KLHDC4, KLHL8, KMT2C, KMT2E, KNOP1, KRT17,
KRT19, LAMA3, LAMP1, LARGE1, LCLAT1, LCOR, LEPROTL1, LIN52, LMBR1, LPAR1, LPXN, LRBA, LRCH3, LRP11, LRP6, LRRC37A, LRRC37A2, LRRC37A3, LRRC37B, LSM14A, MAP2K4, MAP3K1, MAP3K4, MAPK9, MAPKAP1,
MARK3, MASTL, MBOAT2, MBTD1, MCTP2, MED13L, MEIS3, MEIS3P1, MEIS3P2, MEMO1, METTL5, MGA, MIB1, MID1, MID2, MIMS1, MINDY3, MITD1, MKLN1, MMP9, MNT, MPZL1, MRPS35, MSANTD3, MSANTD3-TMEFF1,
MT1X, MT2A, MTCL1, MYBL2, MYH14, MYO1E, N4BP2L2, NAA38, NARS1, NBAS, NDE1, NDST1, NDUFA10, NDUFB10, NDUFS6, NEDD9, NEK11, NETO2, NEURL1B, NFATC3, NFIX, NHS, NID2, NPEPPS, NR1D2,
NR3C1, NRIP1, NRXN1, NSD1, NSD2, NSUN2, NTNG1, NUP153, NUP35, NUP98, OAT, ORC4, OTULIN, PAIP1, PAPOLA, PARG, PCED1B, PCMT1, PCNX2, PCSK5, PDAP1, PDE8A, PDK1, PDLIM5, PDPK1,
PDPK2P, PDS5B, PDSS1, PDXK, PEAK1, PEX3, PHC3, PHF7, PHGDH, PHIP, PHKB, PHLDB2, PHLPP1, PHTF1, PIAS2, PIK3C3, PINLYP, PITPNB, PKN2, PLEKHA2, PLEKHM3, PLOD2, POLE2, POLR2J, POLR2J2,
POLR2J3, POMT1, PPARGC1B, PPP1R13B, PPP4R1, PRELID2, PRKAR1B, PRKCZ, PRRC2B, PRRX1, PSMB3, PSMB7, PSME3IP1, PSPC1, PTBP3, PTK2, PTP4A2, PTPA, PTPN12, PTPRF, PTPRK, PUM1, QKI, QTMAN, R3HCC1L,
RAB2A, RAB3GAP1, RAB6A, RAB6C, RAB6D, RABGAP1, RABGEF1, RAC1, RACGAP1, RAD23B, RALY, RANBP17, RANBP2, RANBP9, RANGAP1, RAPGEF5, RARS1, RBM33, RBM39, RBM6, RBPMS2, REV1, RFC4, RHEB, RHOBTB3,
RIC1, RICTOR, RLF, RNF13, RNF169, RNF213, RNGTT, RNPEP, ROCK2, ROR1, RPL14, RPL31, RPL7A, RPL8, RPL9, RPRD1B, RPS17, RPS19, RPS28, RPS5, RPS6KC1, RPS8, RPS9, RRAS2, RREB1,
RRM2, RRP15, RSRC1, RSRP1, RUFY1, RUNX1, RYK, SANBR, SAP130, SCAF8, SCARB1, SCLT1, SEC11A, SEC24A, SEC24B, SEC63, SEMA3C, SEMA6A, SEPTIN10, SERINC2, SETD2, SETD3, SFXN1, SIRT5, SKA3,
SKP1, SLC22A23, SLC33A1, SLC38A1, SLC45A4, SLMAP, SLTM, SMAD2, SMARCC1, SMG6, SND1, SNX5, SOCS7, SP100, SP3, SPECC1, SPI1, SPSB1, SRCAP, SRSF4, SS18, STK3, STK35, STT3B, STX17,
STX6, SUGP2, SUN1, SUPT16H, SUZ12, TANC1, TBC1D1, TBL1XR1, TC2N, TCFL5, TDRD3, TENM3, TEX2, THADA, TIAM1, TLK1, TLK2, TMEFF1, TMEM131L, TMEM181, TMEM245, TMEM39A, TMEM39B, TMEM65, TMSB10,
TNFRSF11A, TNIK, TNPO2, TNPO3, TNRC6A, TNS4, TOM1L2, TPST2, TRAF6, TRAPPC9, TRIO, TRIR, TRMT2B, TRPM7, TRUB1, TSEN2, TSLIG3A, TTC19, TTC27, TTC39C, TUBA1B, TUBB4B, TUBGCP3, TULP4, TUSC3,
TUT7, U2AF1, UBA2, UBAP2, UBB, UBC, UBE2D2, UBE2G1, UBP1, UBQLN1, UGP2, UPF2, URI1, USP10, USP25, VAT1, VEGFC, VMP1, WDPCP, WDR20, WDR27, WDR41, WLS, XPO1, XPO6,
YLPM1, YTHDF1, ZBTB46, ZC3H18, ZCCHC4, ZDHHC20, ZDHHC21, ZFAT, ZFC3H1, ZFX, ZKSCAN1, ZNF148, ZNF236, ZNF277, ZNF394, ZNF423, ZNF451, ZNF880, ZNG1A, ZNG1B, ZNG1C, ZNG1E, ZNG1F, ZNRF2, ZRANB1,
ZRANB3, ZYG11A, ZYG11B
